Disease: epithelial-stromal TGFBI dystrophy
Species: Homo sapiens
Database: Rat Genome Database disease ontology annotations
Description: A corneal dystrophy that is characterized by abnormal deposition of proteins in the cornea and is caused by mutations in TGFBI gene of chromosome 5q.
Identifier: DOID:0060441
Parent terms: is a corneal dystrophy
Child terms with annotated genes: Reis-Bucklers corneal dystrophy (1); Thiel-Behnke corneal dystrophy (2); granular corneal dystrophy (1); lattice corneal dystrophy (4)
Evidence codes: IAGP association of genotype and phenotype

Genes annotated directly (1):
- TGFBI (transforming growth factor beta induced): IAGP from ClinVar; IAGP from ClinVar PMID:25741868; IAGP from ClinVar PMID:28492532

Further genes annotated to more specific terms (4):
CLU, GSN, TACSTD2, TBCD
